microRNA set: regulation of DNA stability (GO:0097752)
Species: Mus musculus
Database: miEAA, GO Annotations indirect mature

microRNAs (1):
- mmu-miR-34b-5p
